Phenotype: brain lymphatic endothelial cell
Species: Danio rerio
Database: ZFIN single-gene phenotypes, by affected structure or process
Description: Lymphatic endothelial cells located in the meningeal layer of the brain.  They are derived from venous vascular endothelium and can be found associated with meningeal blood vessels.
Identifier: ZFA:0005970
Synonyms: fluorescent granular perithelial cell; mural lymphatic endothelial cell
Parent terms: is a endothelial cell; part of lymphatic system
Aspect: zebrafish anatomy

Genes whose perturbation gives this phenotype (1):
- dab2 (DAB adaptor protein 2): (clathrin-dependent endocytosis decreased process quality) dab2<mu410/mu410>; hu7135Tg ZDB-PUB-241114-79
